Relations of Homo sapiens MDC1 in curated interaction databases, through Pathway Commons

MDC1 interacts with ABCD3 (BioGRID) [PMID 22990118]; ABRAXAS1 (IntAct/BioGRID) [PMID 22990118, 29656893]; ACD (IntAct/BioGRID) [PMID 29656893]; ACE2 (BioGRID) [PMID 34709727]; ACTC1 (BioGRID) [PMID 30890647]; ADAR (BioGRID) [PMID 32433965]; ADARB1 (BioGRID) [PMID 32433965]; ADI1 (BioGRID) [PMID 33961781]; AFG3L2 (BioGRID) [PMID 29656893]; AIM2 (IntAct/BioGRID) [PMID 25665578]; AMFR (BioGRID) [PMID 22990118]; ANAPC1 (BioGRID) [PMID 17827148, 19826003, 22990118]; ANAPC10 (BioGRID) [PMID 22990118]; ANAPC16 (BioGRID) [PMID 22990118]; ANAPC2 (BioGRID) [PMID 22990118]; ANAPC4 (BioGRID) [PMID 22990118]; ANAPC5 (BioGRID) [PMID 17827148, 22990118]; ANAPC7 (BioGRID) [PMID 19826003, 22990118]; ANK2 (IntAct) [PMID 29656893]; ANLN (IntAct/BioGRID) [PMID 29656893]; AR (BioGRID) [PMID 33640491]; ARID1A (IntAct/BioGRID) [PMID 29656893]; ARID1B (IntAct/BioGRID) [PMID 29656893]; ASF1A (BioGRID) [PMID 28943310]; ASH2L (IntAct/BioGRID) [PMID 29656893].
MDC1 interacts with ATAD5 (IntAct/BioGRID) [PMID 29656893]; ATF1 (BioGRID) [PMID 29656893]; ATG5 (BioGRID) [PMID 33961781]; ATM (IntAct/BioGRID/HPRD) [PMID 12607005, 14519663, 18006705, 26734725, 28943310, 29656893]; ATP2A2 (BioGRID) [PMID 22990118]; ATXN2 (BioGRID) [PMID 22990118]; ATXN3 (BioGRID) [PMID 28275011]; AUP1 (BioGRID) [PMID 22990118]; AURKA (IntAct/BioGRID) [PMID 32707033]; AURKB (IntAct/BioGRID) [PMID 31586073, 32707033]; BABAM1 (IntAct/BioGRID) [PMID 22990118, 29656893]; BABAM2 (IntAct/BioGRID) [PMID 22990118, 29656893]; BAG2 (BioGRID) [PMID 33961781]; BANF1 (BioGRID) [PMID 19759913]; BARD1 (IntAct/BioGRID/HPRD) [PMID 12611903, 29656893]; BDKRB1 (IntAct/BioGRID) [PMID 28298427]; BEND3 (IntAct/BioGRID) [PMID 29656893]; BIRC3 (BioGRID) [PMID 30948266]; BIRC5 (BioGRID) [PMID 20394854, 21852011]; BOD1 (IntAct) [PMID 29656893]; BOD1L1 (BioGRID) [PMID 29656893]; BRAF (IntAct/BioGRID) [PMID 32707033]; BRCA1 (IntAct/BioGRID/HPRD) [PMID 12607005, 12611903, 15569676, 17525332, 19766185, 21622030 and 1 more]; BRCA2 (IntAct/BioGRID) [PMID 29656893]; BRCC3 (IntAct/BioGRID) [PMID 22990118, 29656893].
MDC1 interacts with BRD2 (BioGRID) [PMID 30554943]; BRD3 (BioGRID) [PMID 30554943]; BRD4 (BioGRID) [PMID 30554943, 32416067, 35987950]; C2orf49 (BioGRID) [PMID 22990118]; CALR3 (BioGRID) [PMID 33961781]; CAPZA1 (BioGRID) [PMID 22990118]; CAPZB (BioGRID) [PMID 22990118]; CASP3 (BioGRID) [PMID 21148072]; CAVIN2 (IntAct/BioGRID) [PMID 29656893]; CBX1 (IntAct/BioGRID) [PMID 26496610]; CBX2 (IntAct/BioGRID) [PMID 29656893]; CBX3 (BioGRID) [PMID 22990118, 34079125]; CCDC85A (BioGRID) [PMID 33961781]; CCDC9 (IntAct/BioGRID) [PMID 29656893]; CDC16 (BioGRID) [PMID 17827148, 19826003, 22990118]; CDC20 (BioGRID) [PMID 19826003, 22990118]; CDC23 (BioGRID) [PMID 22990118]; CDC27 (BioGRID) [PMID 17827148, 19826003, 22942284]; CDC5L (BioGRID) [PMID 22990118]; CDH13 (IntAct/BioGRID) [PMID 29656893]; CDK8 (IntAct/BioGRID) [PMID 29568061]; CDKL1 (IntAct/BioGRID) [PMID 32707033]; CDKN2AIP (BioGRID) [PMID 22990118]; CENPC (BioGRID) [PMID 14578343]; CENPP (IntAct/BioGRID) [PMID 29656893].
MDC1 interacts with CENPU (IntAct/BioGRID) [PMID 29656893]; CFTR (IntAct) [PMID 36012204]; CHAMP1 (BioGRID) [PMID 22990118]; CHCHD3 (BioGRID) [PMID 22990118]; CHD4 (BioGRID) [PMID 28977666]; CHEK2 (BioGRID/HPRD) [PMID 12475977, 12607004]; CHMP4C (BioGRID) [PMID 31586073]; CIT (BioGRID) [PMID 31586073]; CLU (BioGRID) [PMID 22990118]; COA7 (BioGRID) [PMID 22990118]; COL6A2 (IntAct/BioGRID) [PMID 29656893]; COPE (BioGRID) [PMID 22990118]; COPS5 (BioGRID) [PMID 22990118]; CPSF2 (BioGRID) [PMID 22990118]; CPSF3 (BioGRID) [PMID 22990118]; CPSF4 (BioGRID) [PMID 22990118]; CPSF6 (IntAct/BioGRID) [PMID 22990118, 29656893]; CREBBP (BioGRID/HPRD) [PMID 16051665, 19826003]; CRYAB (IntAct/BioGRID) [PMID 29656893]; CSNK2A1 (IntAct/BioGRID) [PMID 18583988, 30898438]; CSRP2 (BioGRID) [PMID 22990118]; CSTF2 (IntAct) [PMID 29656893]; CTBP1 (BioGRID) [PMID 36688959]; CTBP2 (IntAct) [PMID 29656893]; CTCF (BioGRID) [PMID 28973861].
MDC1 interacts with CTSL (BioGRID) [PMID 34709727]; CUL7 (BioGRID) [PMID 24711643]; DCAF6 (BioGRID) [PMID 36688959]; DCPS (BioGRID) [PMID 29478914]; DDX39B (IntAct/BioGRID) [PMID 29656893]; DEPDC1B (BioGRID) [PMID 22990118]; DGCR8 (IntAct/BioGRID) [PMID 29656893, 34188037]; DLST (IntAct/BioGRID) [PMID 29128334]; DNTTIP1 (IntAct/BioGRID) [PMID 29656893]; DOT1L (BioGRID) [PMID 35850772]; DPPA4 (BioGRID) [PMID 26687479]; DPY30 (IntAct/BioGRID) [PMID 29656893]; DSN1 (IntAct/BioGRID) [PMID 29656893]; DTX2 (BioGRID) [PMID 22990118]; ECT2 (BioGRID) [PMID 31586073]; EED (BioGRID) [PMID 24457600]; EFTUD2 (BioGRID) [PMID 28515276]; EIF4A3 (BioGRID) [PMID 33961781]; ELAVL1 (BioGRID) [PMID 19322201]; EMD (BioGRID) [PMID 22990118]; EMSY (IntAct/BioGRID) [PMID 29656893]; ENO1 (BioGRID) [PMID 22990118]; EP300 (BioGRID/HPRD) [PMID 16051665]; EPS8 (BioGRID) [PMID 22990118]; ERCC1 (IntAct/BioGRID) [PMID 29656893].
MDC1 interacts with ERCC4 (IntAct/BioGRID) [PMID 29656893]; ESAM (IntAct/BioGRID) [PMID 28514442]; ESR1 (IntAct/BioGRID) [PMID 31527615]; ESR2 (BioGRID) [PMID 29509190]; ETV6 (IntAct/BioGRID) [PMID 29656893]; EWSR1 (IntAct/BioGRID) [PMID 29656893]; EXOC3L2 (IntAct/BioGRID) [PMID 29656893]; EXOSC2 (BioGRID) [PMID 22990118]; EXOSC8 (IntAct/BioGRID) [PMID 22990118, 29656893]; FANCD2 (IntAct/BioGRID/HPRD) [PMID 12607005, 29656893, 31180492]; FGF12 (BioGRID) [PMID 33961781]; FHL1 (IntAct/BioGRID) [PMID 29656893]; FLNA (BioGRID) [PMID 22990118]; FLNB (BioGRID) [PMID 22990118]; FLYWCH1 (IntAct/BioGRID) [PMID 29656893]; FUBP1 (IntAct/BioGRID) [PMID 29656893]; FUS (IntAct/BioGRID) [PMID 29656893]; FZR1 (BioGRID) [PMID 22990118]; GATA4 (BioGRID) [PMID 14578343]; GHITM (BioGRID) [PMID 33961781]; GOLPH3 (BioGRID) [PMID 33961781]; GTF2E2 (IntAct/BioGRID) [PMID 28514442, 33961781]; GTF3C1 (IntAct/BioGRID) [PMID 29656893]; GTF3C5 (IntAct/BioGRID) [PMID 29656893]; H2AB1 (BioGRID) [PMID 33961781].
MDC1 interacts with H2AX (IntAct/DIP/BioGRID/HPRD) [PMID 12475977, 12607005, 14519663, 15201865, 16377563, 18001824 and 14 more]; H2BC10 (BioGRID) [PMID 34079125]; H2BC21 (BioGRID) [PMID 35271311]; H2BC3 (BioGRID) [PMID 27248496]; H2BC4 (BioGRID) [PMID 34079125]; H2BC6 (BioGRID) [PMID 34079125]; H2BC7 (BioGRID) [PMID 34079125]; H2BC8 (BioGRID) [PMID 34079125]; H3-3A (BioGRID) [PMID 36089195]; H3-3B (BioGRID) [PMID 36089195]; H3C1 (IntAct/BioGRID) [PMID 29568061, 34079125, 36089195]; H3C10 (IntAct/BioGRID) [PMID 29568061, 34079125, 36089195]; H3C11 (IntAct/BioGRID) [PMID 29568061, 34079125, 36089195]; H3C12 (IntAct/BioGRID) [PMID 29568061, 34079125, 36089195]; H3C2 (IntAct/BioGRID) [PMID 29568061, 34079125, 36089195]; H3C3 (IntAct/BioGRID) [PMID 29568061, 34079125, 36089195]; H3C4 (IntAct/BioGRID) [PMID 29568061, 34079125, 36089195]; H3C6 (IntAct/BioGRID) [PMID 29568061, 34079125, 36089195]; H3C7 (IntAct/BioGRID) [PMID 29568061, 34079125, 36089195]; H3C8 (IntAct/BioGRID) [PMID 29568061, 34079125, 36089195]; H4C1 (BioGRID) [PMID 27248496, 30804502]; H4C11 (BioGRID) [PMID 27248496, 30804502]; H4C12 (BioGRID) [PMID 27248496, 30804502]; H4C13 (BioGRID) [PMID 27248496, 30804502]; H4C14 (BioGRID) [PMID 27248496, 30804502].
MDC1 interacts with H4C15 (BioGRID) [PMID 27248496, 30804502]; H4C16 (BioGRID) [PMID 27248496, 30804502]; H4C2 (BioGRID) [PMID 27248496, 30804502]; H4C3 (BioGRID) [PMID 27248496, 30804502]; H4C4 (BioGRID) [PMID 27248496, 30804502]; H4C5 (BioGRID) [PMID 27248496, 30804502]; H4C6 (BioGRID) [PMID 27248496, 30804502]; H4C8 (BioGRID) [PMID 27248496, 30804502]; H4C9 (BioGRID) [PMID 27248496, 30804502]; HDAC10 (BioGRID) [PMID 14578343]; HDAC8 (BioGRID) [PMID 14578343]; HERC2 (BioGRID) [PMID 20023648]; HINFP (BioGRID) [PMID 17577209]; HMBOX1 (BioGRID) [PMID 22990118]; HMGA1 (BioGRID) [PMID 35271311]; HMGA2 (BioGRID) [PMID 36835656]; HMGN2 (BioGRID) [PMID 35271311]; HMGN5 (BioGRID) [PMID 35271311]; HNRNPAB (IntAct/BioGRID) [PMID 29656893]; HNRNPC (BioGRID) [PMID 22990118]; HNRNPU (BioGRID) [PMID 26344197]; HNRNPUL2 (BioGRID) [PMID 22990118]; ICE1 (IntAct/BioGRID) [PMID 29656893]; IFI16 (BioGRID) [PMID 25665578]; ILF2 (IntAct/BioGRID) [PMID 29656893].
MDC1 interacts with IMMT (BioGRID) [PMID 22990118]; IMPDH2 (IntAct/BioGRID) [PMID 29656893]; INPP5K (BioGRID) [PMID 33961781]; INTS14 (IntAct/BioGRID) [PMID 29656893]; ITFG1 (BioGRID) [PMID 25437307]; JMJD1C (IntAct/DIP) [PMID 24240613]; JUN (IntAct) [PMID 25609649]; KANSL2 (IntAct/BioGRID) [PMID 29656893]; KDM1B (IntAct/BioGRID) [PMID 29656893]; KDR (IntAct/BioGRID) [PMID 35384245]; KEAP1 (BIND) [PMID 16186822]; KHSRP (IntAct/BioGRID) [PMID 29656893]; KIAA1549 (BioGRID) [PMID 32707033]; KIF14 (BioGRID) [PMID 31586073]; KIF20A (BioGRID) [PMID 31586073]; KIF6 (IntAct) [PMID 29656893]; KLHL20 (BioGRID) [PMID 33961781]; KNL1 (IntAct/BioGRID) [PMID 29656893]; KPNB1 (BioGRID) [PMID 22990118]; LAS1L (BioGRID) [PMID 22990118]; LCOR (BioGRID) [PMID 29656893]; LIG3 (IntAct/BioGRID) [PMID 29656893]; LMNA (BioGRID) [PMID 22412018, 30179224, 30419336]; LOX (IntAct) [PMID 25118846]; LPCAT1 (BioGRID) [PMID 22990118].
MDC1 interacts with LSM12 (BioGRID) [PMID 22990118]; LYAR (BioGRID) [PMID 22990118]; MAD2L1 (BioGRID) [PMID 33961781]; MAP1LC3B (BioGRID) [PMID 33545068]; MAP2K2 (IntAct/BioGRID) [PMID 32707033]; MCPH1 (BioGRID) [PMID 16872911]; MDM2 (BioGRID) [PMID 14578343, 18471438]; MED12 (IntAct/BioGRID) [PMID 29656893]; MEN1 (BioGRID) [PMID 35850772]; METTL17 (BioGRID) [PMID 22990118]; MGA (IntAct/BioGRID) [PMID 29656893]; MICAL3 (BioGRID) [PMID 22990118]; MIDEAS (IntAct/BioGRID) [PMID 29656893]; MIS12 (IntAct/BioGRID) [PMID 29656893]; MKI67 (BioGRID) [PMID 22990118]; MKRN1 (BioGRID) [PMID 32460013]; MLC1 (BioGRID) [PMID 33961781]; MPG (BioGRID) [PMID 22990118]; MRE11 (IntAct/DIP/BioGRID/HPRD) [PMID 12607003, 12607005, 14519663, 18583988, 19234442, 20081839 and 4 more]; MRGBP (IntAct/BioGRID) [PMID 29656893]; MSL1 (IntAct/BioGRID) [PMID 29656893]; MYC (BioGRID) [PMID 29467282, 36424410]; MYH14 (BioGRID) [PMID 22990118]; MYL12A (BioGRID) [PMID 22990118]; MYO1D (BioGRID) [PMID 22990118].
MDC1 interacts with NBN (IntAct/DIP/BioGRID/HPRD) [PMID 12607003, 12607005, 14519663, 15201865, 15377652, 18001824 and 11 more]; NCL (BioGRID) [PMID 23145133]; NCOR2 (IntAct) [PMID 29656893]; NDUFA10 (BioGRID) [PMID 22990118]; NECAP1 (BioGRID) [PMID 35271311]; NEK4 (IntAct/BioGRID) [PMID 25798074]; NFIC (IntAct/BioGRID) [PMID 29656893]; NKX2-1 (BioGRID) [PMID 28192407]; NSD1 (IntAct/BioGRID) [PMID 29656893]; NSD2 (IntAct/DIP/BioGRID) [PMID 21293379, 31248990]; NSMCE1 (IntAct/BioGRID) [PMID 29656893]; NSMCE3 (IntAct/BioGRID) [PMID 29656893]; NUCKS1 (BioGRID) [PMID 35271311]; NUDT21 (IntAct/BioGRID) [PMID 29656893]; NUMA1 (BioGRID) [PMID 22990118, 35271311]; NUP43 (BioGRID) [PMID 26912792]; NUPR1 (BioGRID) [PMID 32780723]; OBSL1 (BioGRID) [PMID 24711643]; OGT (IntAct/BioGRID) [PMID 29656893]; OIP5 (IntAct/BioGRID) [PMID 29656893]; ORC3 (IntAct/BioGRID) [PMID 29656893]; OSBPL10 (IntAct) [PMID 29656893]; OSBPL8 (BioGRID) [PMID 22990118]; PAF1 (BioGRID) [PMID 22990118]; PARN (IntAct/BioGRID) [PMID 29656893].
MDC1 interacts with PAXIP1 (BioGRID) [PMID 22990118]; PCGF1 (BioGRID) [PMID 26687479]; PDHB (BioGRID) [PMID 22990118]; PDZD11 (BioGRID) [PMID 22990118]; PELO (BioGRID) [PMID 22990118]; PGAM5 (BioGRID) [PMID 22990118]; PHB2 (BioGRID) [PMID 22990118]; PHC1 (IntAct/BioGRID) [PMID 29656893]; PHF12 (IntAct/BioGRID) [PMID 29656893]; PHF3 (IntAct/BioGRID) [PMID 29656893]; PHGDH (BioGRID) [PMID 22990118]; PIAS1 (BioGRID) [PMID 22661230]; PIAS4 (BioGRID) [PMID 22661230]; PLEKHA4 (BioGRID) [PMID 31091453]; PLRG1 (BioGRID) [PMID 22990118]; PML (IntAct/BioGRID) [PMID 29656893]; POGZ (BioGRID) [PMID 22990118]; POLD1 (IntAct/BioGRID) [PMID 29656893]; POLR1A (DIP) [PMID 25064736]; POLR1B (DIP) [PMID 25064736]; POLR1G (DIP) [PMID 25064736]; POLR2A (BioGRID) [PMID 14578343, 22990118]; POLR2B (BioGRID) [PMID 22990118]; POLR2C (BioGRID) [PMID 22990118]; POLR2E (BioGRID) [PMID 22990118].
MDC1 interacts with POT1 (IntAct/BioGRID) [PMID 29656893]; PPP1CA (BioGRID) [PMID 22990118]; PPP2CA (BioGRID) [PMID 22990118]; PRC1 (BioGRID) [PMID 30179224, 31586073]; PRIM1 (BioGRID) [PMID 22990118]; PRKDC (BioGRID/HPRD) [PMID 15377652, 35831314]; PRKN (BioGRID) [PMID 35987950]; PRKRA (BioGRID) [PMID 22990118]; PSMD4 (BioGRID) [PMID 22661229]; PTEN (BioGRID) [PMID 31217297]; PWWP3A (IntAct/BioGRID) [PMID 29656893]; PYCR1 (BioGRID) [PMID 22990118]; PYCR2 (BioGRID) [PMID 22990118]; PYHIN1 (IntAct/BioGRID) [PMID 25665578]; QRICH1 (IntAct/BioGRID) [PMID 29656893]; RACK1 (BioGRID) [PMID 22990118]; RAD50 (IntAct/DIP/BioGRID/HPRD) [PMID 12607003, 12607005, 14519663, 18583988, 19234442, 22833675 and 3 more]; RAD51 (BIND/IntAct/DIP/BioGRID) [PMID 16186822, 28973861]; RADX (BioGRID) [PMID 22990118]; RAG1 (BioGRID) [PMID 22942284]; RAI14 (BioGRID) [PMID 22990118]; RBM10 (IntAct/BioGRID) [PMID 29656893]; RBM17 (BioGRID) [PMID 22990118, 30179224]; RBM39 (BioGRID) [PMID 22990118]; RBX1 (BioGRID) [PMID 30349055].
MDC1 interacts with RECQL (IntAct/BioGRID) [PMID 29656893]; RECQL5 (BioGRID) [PMID 22990118]; RFC2 (BioGRID) [PMID 22990118]; RFC4 (BioGRID) [PMID 22990118]; RFC5 (BioGRID) [PMID 22990118]; RIF1 (IntAct/BioGRID) [PMID 29656893]; RIGI (BioGRID) [PMID 32513696]; RMDN3 (BioGRID) [PMID 22990118]; RNF169 (IntAct/BioGRID) [PMID 29656893]; RNF4 (BioGRID) [PMID 22661230]; RNF8 (IntAct/DIP/BioGRID/HPRD) [PMID 18001824, 18001825, 18006705, 24240613, 25512560, 26734725 and 1 more]; RNMT (IntAct/BioGRID) [PMID 29656893]; RPA1 (IntAct/BioGRID) [PMID 24332808, 29656893]; RPA2 (BioGRID) [PMID 24332808]; RPA3 (BioGRID) [PMID 24332808]; RPL29 (BioGRID) [PMID 22990118]; RPL35A (BioGRID) [PMID 33961781]; RPRD2 (IntAct/BioGRID) [PMID 29656893]; RPS27A (DIP) [PMID 24240613]; RPS6KA6 (IntAct/BioGRID) [PMID 32707033]; SCAI (IntAct/BioGRID) [PMID 29656893]; SEC61A1 (BioGRID) [PMID 22990118]; SENP2 (BioGRID) [PMID 30796017]; SERBP1 (BioGRID) [PMID 22990118]; SETD2 (IntAct/BioGRID) [PMID 29656893].
MDC1 interacts with SF3A1 (BioGRID) [PMID 22990118]; SFPQ (IntAct/BioGRID) [PMID 29656893]; SH3KBP1 (IntAct/BioGRID) [PMID 28514442, 33961781]; SIN3A (IntAct/BioGRID) [PMID 29656893]; SIN3B (IntAct/BioGRID) [PMID 29656893]; SINHCAF (BioGRID) [PMID 22865885]; SIRT6 (BioGRID) [PMID 34244565]; SIRT7 (BioGRID) [PMID 22586326]; SLC25A11 (BioGRID) [PMID 22990118]; SLC25A22 (BioGRID) [PMID 22990118]; SLC4A1AP (IntAct/BioGRID) [PMID 29656893]; SLX4 (IntAct/BioGRID) [PMID 29656893]; SLX4IP (IntAct/BioGRID) [PMID 29656893]; SMARCA4 (BioGRID) [PMID 26344197]; SMARCB1 (IntAct/BioGRID) [PMID 29656893]; SMARCC1 (IntAct/BioGRID) [PMID 26344197, 29656893]; SMARCC2 (IntAct/BioGRID) [PMID 26344197, 29656893]; SMARCD1 (IntAct/BioGRID) [PMID 26344197, 29656893]; SMARCD2 (BioGRID) [PMID 26344197]; SMARCD3 (IntAct/BioGRID) [PMID 29656893]; SMARCE1 (IntAct/BioGRID) [PMID 29656893]; SMC1A (IntAct/BioGRID/HPRD) [PMID 12607005, 35831314]; SMC5 (IntAct/BioGRID) [PMID 29656893, 36373674]; SMC6 (IntAct/BioGRID) [PMID 29656893]; SMCHD1 (IntAct/BioGRID) [PMID 29656893].
MDC1 interacts with SMN1 (BioGRID) [PMID 22990118]; SMN2 (BioGRID) [PMID 22990118]; SNRNP40 (BioGRID) [PMID 22990118]; SNRPB (BioGRID) [PMID 22990118]; SPECC1L (IntAct/BioGRID) [PMID 29656893]; SRP68 (BioGRID) [PMID 33961781]; SRPK2 (BioGRID) [PMID 26167880]; SRSF1 (BioGRID) [PMID 22990118]; SRSF9 (BioGRID) [PMID 22990118]; SS18 (IntAct) [PMID 29656893]; SSBP3 (BioGRID) [PMID 26344197]; SSR1 (BioGRID) [PMID 22990118]; STAC2 (BioGRID) [PMID 33961781]; STAU1 (BioGRID) [PMID 22990118]; SUDS3 (IntAct/BioGRID) [PMID 29656893]; SUMO2 (BioGRID) [PMID 19394292, 32786267]; SUPT6H (BioGRID) [PMID 22990118]; SYCP3 (BioGRID) [PMID 31043422]; TAGLN2 (BioGRID) [PMID 22990118]; TAX1BP1 (BioGRID) [PMID 33545068]; TCF20 (IntAct/BioGRID) [PMID 29656893]; TCF7L2 (IntAct/BioGRID) [PMID 30833792]; TCOF1 (DIP) [PMID 25064736]; TERF1 (IntAct/BioGRID) [PMID 29656893]; TERF2 (IntAct/BioGRID) [PMID 29656893].
MDC1 interacts with TERF2IP (IntAct/BioGRID) [PMID 15383534, 34079125]; TFAP4 (BioGRID) [PMID 19505873]; THRAP3 (BioGRID) [PMID 22990118]; TINF2 (IntAct/BioGRID) [PMID 29656893]; TIPARP (BioGRID) [PMID 35439318]; TLK1 (IntAct) [PMID 29656893]; TNKS (BioGRID) [PMID 26845027]; TNKS2 (BioGRID) [PMID 26845027]; TNRC6A (BioGRID) [PMID 28813667]; TOP1 (IntAct) [PMID 29656893]; TOP3B (BioGRID) [PMID 34709727]; TOPBP1 (IntAct/BioGRID) [PMID 21482717, 23891287, 24239288, 27590578, 29656893, 30898438]; TOX4 (IntAct) [PMID 29656893]; TP53 (BioGRID/HPRD) [PMID 14519663]; TP53BP1 (IntAct/BioGRID/HPRD) [PMID 12607005, 17925396, 18986980, 29656893, 30179224, 35831314]; TPM1 (BioGRID) [PMID 22990118]; TPM3 (BioGRID) [PMID 22990118]; TPX2 (IntAct/BioGRID) [PMID 29656893]; TRIM28 (IntAct/BioGRID) [PMID 29656893]; TRIM29 (BioGRID) [PMID 26095369]; TRIM33 (IntAct/BioGRID) [PMID 29656893]; TRIM67 (BioGRID) [PMID 36215168]; TRIP12 (BioGRID) [PMID 30179224]; TRIP13 (BioGRID) [PMID 22990118]; TSG101 (IntAct) [PMID 37100772].
MDC1 interacts with U2SURP (BioGRID) [PMID 22990118]; UBA52 (DIP) [PMID 24240613]; UBB (DIP) [PMID 24240613]; UBC (IntAct/DIP) [PMID 24240613]; UBQLN2 (BioGRID) [PMID 30442662]; UBR5 (BioGRID) [PMID 30179224]; UIMC1 (IntAct/DIP/BioGRID) [PMID 21622030, 21857162, 22990118, 24240613, 29656893]; USP13 (BioGRID) [PMID 28569838]; USP14 (BioGRID) [PMID 31740976]; USP15 (BioGRID) [PMID 30874560]; USP28 (BioGRID/HPRD) [PMID 16901786]; USP47 (IntAct/BioGRID) [PMID 28514442, 33961781]; USP7 (BioGRID) [PMID 30179224, 36243803]; VAMP5 (BioGRID) [PMID 22990118]; VDAC1 (BioGRID) [PMID 22990118]; VDAC2 (BioGRID) [PMID 22990118]; VRK1 (BioGRID) [PMID 28927264]; WDR18 (BioGRID) [PMID 22990118]; WDR26 (IntAct/BioGRID) [PMID 29656893]; WDR33 (BioGRID) [PMID 22990118]; WRAP53 (BioGRID) [PMID 25512560, 26734725, 27715493]; WRN (BioGRID) [PMID 14578343]; XRCC5 (BioGRID/HPRD) [PMID 15377652, 35831314]; XRCC6 (BioGRID) [PMID 30585729, 35831314]; YWHAZ (BioGRID) [PMID 22990118].
MDC1 interacts with YY1 (IntAct/BioGRID) [PMID 29656893, 35140242]; ZBTB1 (IntAct/BioGRID) [PMID 29656893]; ZBTB2 (IntAct/BioGRID) [PMID 29656893]; ZNF106 (IntAct/BioGRID) [PMID 29656893]; ZNF148 (IntAct/BioGRID) [PMID 29656893]; ZNF207 (IntAct/BioGRID) [PMID 29656893]; ZNF251 (BioGRID) [PMID 22990118]; ZNF768 (BioGRID) [PMID 22990118]; ZRANB1 (BioGRID) [PMID 35944360].
MDC1 is in a complex with ATM (CORUM) [PMID 12607005]; FANCD2 (CORUM) [PMID 12607005]; H2AX (CORUM) [PMID 12607005]; MRE11 (CORUM) [PMID 12607003, 12607005]; NBN (CORUM) [PMID 12607003, 12607005]; PRKDC (CORUM) [PMID 15377652]; RAD50 (CORUM) [PMID 12607003, 12607005]; SMC1A (CORUM) [PMID 12607005]; TP53BP1 (CORUM) [PMID 12607005]; XRCC5 (CORUM) [PMID 15377652]; XRCC6 (CORUM) [PMID 15377652].